Conus marmoreus: curated Gene Ontology annotations
Source: UniProt-GOA
Evidence codes: EXP inferred from experiment; IDA direct assay; ISS sequence or structural similarity

isomerase activity (molecular function, GO:0016853)
- MrPDI (Protein disulfide-isomerase): enables, IDA PMID:17697113

protein-disulfide reductase activity (molecular function, GO:0015035)
- MrPDI: enables, IDA PMID:17697113

extracellular region (cellular component, GO:0005576)
- P58808 (Chi-conotoxin MrIA): located in, EXP PMID:10988292; located in, EXP PMID:10900201
- Q6PN83 (Conotoxin mr5.3): located in, EXP PMID:15194478
- Q26443 (Mu-conotoxin MrVIB): located in, EXP PMID:7727394; located in, EXP PMID:7622492
- B2KPN7 (Conomarphin-Mr3): located in, EXP PMID:18355315
- P0CH14 (Conotoxin Mr1e): located in, EXP PMID:18465024
- P69764 (Conotoxin mr5a): located in, EXP PMID:15733570
- P0C1N1 (Conotoxin mr3d): located in, EXP PMID:36235146; located in, EXP PMID:17042781
- P58810 (Chi-conotoxin MrIB): located in, EXP PMID:11528421
- P0DM16 (Conotoxin Mr22.1): located in, EXP PMID:23152539
- Q5EHP2 (Conotoxin Mr3.8): located in, EXP PMID:36235146
- P0C425 (Conotoxin mr3f): located in, EXP PMID:22781954
- P0DM20 (Conotoxin Mr15.3): located in, EXP PMID:23152539
- P0C1M9 (Conotoxin mr3a): located in, EXP PMID:14717596
- P0DM19 (Conotoxin Mr15.2): located in, EXP PMID:23152539
- Q6PN84 (Conotoxin mr5.2): located in, EXP PMID:15194478
- P56708 (Mu-conotoxin MrVIA): located in, EXP PMID:7622492; located in, EXP PMID:7727394
- P0DPG6 (Conotoxin Mr8.2): located in, EXP PMID:23152539
- P58809 (Chi-conotoxin CMrX): located in, EXP PMID:10988292
- F5C3U4 (Alpha-conotoxin Mr1.7a): located in, EXP PMID:24351107
- P0DM17 (Conotoxin Mr105): located in, EXP PMID:23152539
- P0DM18 (Conotoxin Mr15.1): located in, EXP PMID:23152539
- P62903 (Glacontryphan-M): located in, EXP PMID:15155730
- A0A0B5A8Q6 (Con-Ins M1): located in, ISS
- P0C1N0 (Conotoxin mr3b): located in, EXP PMID:15924437
- P58807 (Chi-conotoxin CMrVIA): located in, EXP PMID:10988292
- Q5EHP3 (Conotoxin mr3e): located in, EXP PMID:17042781; located in, EXP PMID:36235146
